# Isothipendyl H1-Antihistamine Action

Organism: Rattus norvegicus
Source: PathWhiz, Enrichment Map gene sets
Note: members projected from human orthologs

Genes (7):
Nfkb1, Gnb1, Gnaq, Itpr1, Plcb1, Hrh1, Prkcb

Identifier: PW060659
